Disease: Carney Triad
Species: Homo sapiens
Database: Rat Genome Database disease ontology annotations
Identifier: DOID:9007167
Synonyms: Gastric Leiomyosarcoma, Pulmonary Chondroma, and Extraadrenal Paraganglioma
Parent terms: is a paraganglioma; is a leiomyosarcoma; is a chondroma; is a Stomach Neoplasms; is a Lung Neoplasms
Evidence codes: IAGP association of genotype and phenotype

Genes annotated directly (3):
- SDHA (succinate dehydrogenase complex flavoprotein subunit A): IAGP from ClinVar; IAGP from ClinVar PMID:20484225
- SDHB (succinate dehydrogenase complex iron sulfur subunit B): IAGP from ClinVar PMID:15987702
- SDHC (succinate dehydrogenase complex subunit C): IAGP from ClinVar PMID:12658451; IAGP from ClinVar PMID:19351833
